positive regulation of hepatocyte proliferation
Rattus norvegicus, Gene Ontology annotations

Any process that activates or increases the frequency, rate or extent of hepatocyte proliferation.

Identifier: GO:2000347
Parent terms: is a positive regulation of epithelial cell proliferation; is a regulation of hepatocyte proliferation
Regulates: positively regulates hepatocyte proliferation
Aspect: biological process
Evidence codes: IDA direct assay; IEA electronic annotation; IMP mutant phenotype; ISO sequence orthology; ISS sequence or structural similarity

Genes annotated directly (14):
- Cflar (CASP8 and FADD-like apoptosis regulator): involved in, IMP PMID:16033771
- Fgf1 (fibroblast growth factor 1): involved in, IDA PMID:16756958
- Fgf18 (fibroblast growth factor 18): involved in, IDA (occurs in hepatocyte) PMID:16756958
- Hpn (hepsin): involved in, ISS; ISO
- Il18 (interleukin 18): involved in, IDA PMID:24412291
- Itpr1 (inositol 1,4,5-trisphosphate receptor, type 1): involved in, IMP PMID:24814243
- Mdk (midkine): involved in, ISS; IEA; ISO
- Med1 (mediator complex subunit 1): acts upstream of or within, ISO
- Ptn (pleiotrophin): involved in, IDA PMID:16226713; IEA; ISO
- Rtn4 (reticulon 4): involved in, ISO
- Tnf (tumor necrosis factor): involved in, IDA PMID:17557910; IMP PMID:9111198
- Tnfaip3 (TNF alpha induced protein 3): involved in, IEA; ISO
- Wnt3a (Wnt family member 3A): acts upstream of or within, ISO
- Xbp1 (X-box binding protein 1): involved in, ISS; ISO
